Organism: Homo sapiens
Source: Enrichr library PFOCR Pathways 2023
Set type: genes read from a pathway figure of a published paper
Resource: https://pfocr.wikipathways.org/

Genes (9):
JUN PTEN MTOR MDM2 STAT3 IL6R EGFR EGF ATM

Gene list: PMC5975367 F3
Study: PMC5975367
